Organism: Homo sapiens
Source: ChEA3, GTEx co-expression library
Content: the 300 genes whose expression follows the factor's most closely across GTEx samples

Co-expressed genes (300):
WNK3, TAF7L, TRPC5OS, RTL9, SEPTIN14, KIAA1210, MAGEB1, PRND, FATE1, HMGN5, DMRT1, MAGEB3, DEFB123, ISYNA1, PRAME, EPPIN, MAGEB4, CST9L, NXF3, DEFB119, WFDC6, MIR202HG, SLC52A3, GLUD2, CMTR1,
FOXR2, OOSP2, SUPT5H, TOMM34, SERPINA5, FAM133A, DCAF12L1, HLTF, KEL, IFI27L1, MAGEA4, TBX22, GSTM3, DCAF8L2, PASD1, PPP4R3C, LUZP4, MAGEC2, TFDP3, MAGEA3, MAGEC1, TOPAZ1, MAGEB2, ANHX, DCAF4L2,
SCAND3, MAGEB10, PRR23A, CTCFL, TRIM60, CHEK2P2, SSX3, RBMXL3, DAZL, MAGEB6, MAGEA1, ILDR2, ESPN, LIN28B, TRIM71, ACTL8, ASZ1, SMC1B, TSPYL6, PTPRVP, FRMPD1, DCAF4L1, KCTD13, SYCP1, REEP6,
NPAP1, MEIOB, RAD51AP2, FMR1NB, DCAF8L1, PRR23B, ZCWPW1, C18orf63, EZHIP, LINC01148, ESX1, SYCP3, PRDM9, TDRD12, SPO11, MAGEA6, BTBD18, MEIOSIN, BRME1, TEX101, RNF17, TSPY2, SYCE1, SAGE1, SHOC1,
TDRD5, POMT2, PAGE1, FOXR1, ZNF541, CHODL, DMRTC2, FBXO47, PRRC2A, STK31, CCDC172, LINC00564, PAGE5, NUDT11, LINC01947, MCF2, CCDC73, ZNF560, C5orf47, SLC9C2, LINC01019, MAGEA10, MAGEB16, C1orf146, TDRG1,
CCNB3, MORC1, FBXO15, TERB1, NR6A1, HORMAD1, FBXO21, PAQR7, RBM46, TSPYL5, TEX19, MAJIN, GGA1, AACSP1, TEX14, DDX25, XAGE5, SRPK2, MOV10L1, ANKRD31, SLC7A4, INHA, RHOXF2, SUGP2, KDM5B,
ZNF729, TKTL1, ANKRD18A, KASH5, DPPA2, MAGEA11, NUDT10, PNMA6E, VCX3A, STAG3, MAGEA12, CITED1, SDK2, PIWIL2, REXO1, TDRD1, KDM1A, DPEP3, BAP1, NANOS2, GSC2, MYO7A, BRD8, SAP130, RETREG2,
DDX4, PRDM7, SLC25A31, RANGAP1, LINC01511, LINC01647, SSX2IP, PRR19, CT55, CCDC74A, KCNK13, DNAJC5G, FKBP6, SRSF12, SYCP2, ASB9, HORMAD2, AP2A1, HENMT1, GDF9, TDRD6, SRRT, ABCA17P, IFT122, TSPY1,
UBR4, RAD17, LINC01206, TSPY10, DMRTB1, PAGE2, STPG1, KCTD19, ANKRD30BL, EID3, LINC01692, ZNF571-AS1, C19orf84, GPR137, FBXL19, GDPD4, FAM9A, SSX1, MOK, HSPA4L, SYNGR4, LMLN, LINC01203, KLHDC9, ATXN2L,
CETN3, STKLD1, FBRS, FAR2P1, TSNAXIP1, EXD1, CLEC16A, DNAL4, LINC02116, TEX15, DBF4B, LINC02125, DHX30, FAM236D, NXF4, SLF2, SBF1, ANKRD42, TLE4, SPATA22, MEIOC, TCAM1P, MEX3B, PSMA8, PABPN1,
GRK4, DDX24, RFX4, REDIC1, RBMY2FP, ADAD2, ANKRD54, TUBB4B, LINC01606, SBNO1, HSF2BP, MARK4, PLCH1, TSGA10, LINC01087, RAE1, KIF24, SMG7, C2orf78, PDXK, CCDC157, KRABD1, PLEKHG4, SRRM2-AS1, ATF7IP2,
ZPBP2, MAEL, IFT88, RBMXL2, LRRC73, C1orf141, MARCHF11, CCDC180, VCX2, RHOXF2B, CKAP5, CFAP99, CT47B1, DZIP3, DNAH8, SCNN1D, EIF4G3, CCDC158, C9orf43, MCMDC2, LINC00879, SPACA9, BBX, HSD17B3, LRRC27

Transcription factor: ZNF711 (ZFX family zinc finger ZNF711)
